Organism: Homo sapiens
Source: Enrichr library Rare Diseases AutoRIF ARCHS4 Predictions
Set type: genes associated with a disease
Resource: https://amp.pharm.mssm.edu/geneshot/

Genes (200):
ABCD1, ABR, ACAA1, ACADVL, ACP2, ACSL1, AGPAT3, AKT1, ALDH4A1, AMDHD2, ANAPC2, ANXA11, AP1B1, AP5Z1, APH1A, ARAP1, ARHGEF10L, ARHGEF11, ARHGEF2, ARL8A, ASGR2, ATP6V0C, ATXN2L, ATXN7L3, BAG6,
BCL3, BTBD2, C2, C4A, CAMTA2, CAPNS1, CAPZB, CD68, CD81, CEBPB, CENPB, CERS2, CHMP4B, CIC, CLASRP, CLCN7, CLPTM1, CLUH, CMTR1, CREG1, CTDSP1, CTSA, CTSD, CTSZ, CYP27A1,
DGKZ, DNAJC5, DNM2, DOT1L, DPP7, EHD1, EML3, EPHX1, EPOP, ERF, ESRRA, F2, FBRS, FCGRT, FURIN, GAA, GAK, GNAI2, GNB2, GRAMD1A, GRAMD4, GRINA, GRK2, GRN, GSK3A,
H6PD, HGD, IKBKG, ILRUN, INF2, INTS1, ISY1-RAB43, ITPK1, KCNAB2, KHNYN, KIAA2013, KLF16, LAMP1, LDHD, LRP5, MADD, MAFG, MAN2B1, MAP3K11, MAPKAPK2, MGAT1, MGAT4B, MGRN1, MINK1, MOB2,
MOB3C, MOGS, MST1, MYO9B, NAGLU, NAPA, NFKB2, NINJ1, NOMO2, NOP9, NUCB1, OGDH, OGFR, P4HB, PACSIN2, PC, PCK2, PCNX3, PCYT2, PFKFB3, PFKL, PHRF1, PIM3, PLEKHM2, PLEKHO2,
PNPLA6, POR, PPP1R12C, PPP1R9B, PPP6R1, PPP6R2, PRKACA, PRKCD, PROC, PRODH2, PRRC2A, PSAP, PTPN23, RAB35, RAB5C, RALGDS, RAPGEF1, RELB, REXO1, RP5-966M1.6, RUSF1, RXRA, SART1, SBF1, SBNO2,
SCAF1, SDF4, SELENOP, SEPHS2, SEPTIN9, SERPINA1, SERPINF2, SIRPA, SLC12A7, SLC15A3, SLC38A10, SLC4A2, SLC66A2, SMG5, SPHK1, SQOR, STIM1, STK40, SUN2, SUPT6H, SZRD1, TAOK2, TBC1D9B, TFE3, TGOLN2,
TICAM1, TMBIM1, TMEM127, TMEM259, TMEM63B, TNFRSF14, TNIP1, TNS3, TOLLIP, TOM1, TPCN1, TPP1, TRIM25, TSPAN33, UNC93B1, UPF1, USF2, USP19, WBP2, WDR81, WDTC1, XAB2, ZDHHC5, ZNF865, ZSWIM8

Set: Acromegaly
